Gene set: ppxy
Species: Homo sapiens
Database: Harmonizome dataset GeneRIF Biological Term Annotations
Set type: biological term
Association: gene-biological term associations from literature-supported statements describing functions of genes
Measurement: association by literature curation

Genes (12):
WBP2, ADRB2, ARRDC3, PTPN14, SMURF1, WWOX, WBP1, ITCH, LITAF, ERBB4, YAP1, NEDD4
